dol-p-man:man(7)glcnac(2)-pp-dol alpha-1,6-mannosyltransferase activity
Homo sapiens, Harmonizome dataset GO Molecular Function Annotations

Catalysis of the reaction: alpha-D-man-(1->2)-alpha-D-Man-(1->2)-alpha-D-Man-(1->3)-(alpha-D-Man-(1->2)-alpha-D-Man-(1->3)-alpha-D-Man-(1->6))-beta-D-Man-(1->4)-beta-D-GlcNAc-(1->4)-D-GlcNAc-diphosphodolichol + dolichyl D-mannosyl phosphate = H(+) + alpha-D-Man-(1->2)-alpha-D-Man-(1->2)-alpha-D-Man-(1->3)-(alpha-D-Man-(1->2)-alpha-D-Man-(1->3)-(alpha-D-Man-(1->6))-alpha-D-Man-(1->6))-beta-D-Man-(1->4)-beta-D-GlcNAc-(1->4)-D-GlcNAc-diphosphodolichol + dolichyl phosphate. (Gene Ontology, GO_0052917)

Link: http://amigo.geneontology.org/amigo/term/GO:0052917
Set type: molecular function
Association: gene-molecular function associations from curated gene annotations
Measurement: association by literature curation

Genes (1):
ALG12
